GO term: RNA polymerase II core promoter sequence-specific DNA binding
Species: Drosophila melanogaster
Database: Gene Ontology annotations
Description: Binding to a DNA sequence that is part of the core promoter of a RNA polymerase II-transcribed gene.
Identifier: GO:0000979
Parent terms: is a RNA polymerase II transcription regulatory region sequence-specific DNA binding; is a core promoter sequence-specific DNA binding
Aspect: molecular function
Evidence codes: IBA biological aspect of ancestor; IDA direct assay; IPI physical interaction

Genes annotated directly (5):
- Dref (DNA replication-related element factor): contributes to, IPI with Trf2 PMID:12459787
- M1BP (Motif 1 Binding Protein): enables, IDA PMID:23708796; IDA PMID:29158293
- Taf2 (TBP-associated factor 2): enables, IDA PMID:8178153
- TfIIA-L (Transcription factor IIA L): enables, IBA
- Trf2 (TATA box binding protein-related factor 2): enables, IDA PMID:25223897
